microRNA set: RP11-766F14.2
Species: Homo sapiens
Database: miEAA, NPInter mature

microRNAs (19):
- hsa-miR-10a-3p
- hsa-miR-4319
- hsa-miR-29b-2-5p
- hsa-miR-26a-2-3p
- hsa-miR-26b-3p
- hsa-miR-19b-1-5p
- hsa-miR-19a-3p
- hsa-miR-10b-3p
- hsa-miR-4465
- hsa-miR-30a-3p
- hsa-miR-30c-1-3p
- hsa-miR-30d-3p
- hsa-miR-125a-3p
- hsa-miR-1297
- hsa-miR-30b-3p
- hsa-miR-29a-3p
- hsa-miR-29c-3p
- hsa-miR-125b-1-3p
- hsa-miR-30e-3p
